deoxycytidyl transferase activity
Canis lupus familiaris, Gene Ontology annotations

Catalysis of the insertion of a dCMP residue opposite a template abasic site in DNA.

Identifier: GO:0017125
Parent terms: is a nucleotidyltransferase activity
Aspect: molecular function
Evidence codes: IBA biological aspect of ancestor; IEA electronic annotation

Genes annotated directly (1):
- REV1 (REV1 DNA directed polymerase): enables, IBA; IEA
